Disease: Glanzmann thrombasthenia 1
Species: Homo sapiens
Database: Alliance of Genome Resources disease annotations
Description: A blood coagulation disease characterized by autosomal recessive inheritance of failure of platelet aggregation and absent or diminished clot retraction that has material basis in mutation in the ITGA2B or ITGB3 genes on chromosome 17q21.32.
Identifier: DOID:2219
Synonyms: BDPLT2; deficiency of GP 2b 3a complex; Glanzmann's thrombasthenia; Glanzmann thrombasthenia; Glanzmann Thrombasthenia, Type A; Glycoprotein Complex IIb IIIa, Deficiency Of
Parent terms: is a blood platelet disease; is a Inherited Blood Coagulation Disease
Evidence codes: IAGP association of genotype and phenotype; IEA electronic annotation

Associated genes (3):
- ITGB3 (integrin subunit beta 3): implicated, IAGP PMID:1967954; IAGP | implicated via orthology, IEA based on Itgb3 (Mmu)
- ITGA2 (integrin subunit alpha 2): implicated, IAGP PMID:14687991
- ITGA2B (integrin subunit alpha 2b): implicated, IAGP PMID:7529063; IAGP PMID:8111043; IAGP
